Organism: Homo sapiens
Source: Harmonizome dataset Pathway Commons Protein-Protein Interactions
Set type: interacting protein
Association: protein-protein associations from low-throughput or high-throughput protein-protein interaction data
Measurement: association by data aggregation

Genes (37):
- ZNF317 (zinc finger protein 317)
- RBAK (RB associated KRAB zinc finger)
- DHX30 (DExH-box helicase 30)
- CENPV (centromere protein V)
- INO80B (INO80 complex subunit B)
- ZNF362 (zinc finger protein 362)
- OGT (O-linked N-acetylglucosamine (GlcNAc) transferase)
- BCKDK (branched chain keto acid dehydrogenase kinase)
- TFCP2 (transcription factor CP2)
- PARP12 (poly(ADP-ribose) polymerase family member 12)
- ZNF106 (zinc finger protein 106)
- ZNF687 (zinc finger protein 687)
- ISG15 (ISG15 ubiquitin like modifier)
- RREB1 (ras responsive element binding protein 1)
- ZMYND11 (zinc finger MYND-type containing 11)
- ZNF768 (zinc finger protein 768)
- STOM (stomatin)
- ALDH18A1 (aldehyde dehydrogenase 18 family member A1)
- RSBN1 (round spermatid basic protein 1)
- ZSCAN12 (zinc finger and SCAN domain containing 12)
- ZNF592 (zinc finger protein 592)
- ADARB2 (adenosine deaminase RNA specific B2 (inactive))
- BEND3 (BEN domain containing 3)
- RANGAP1 (Ran GTPase activating protein 1)
- ZNF462 (zinc finger protein 462)
- PPP1R10 (protein phosphatase 1 regulatory subunit 10)
- SUMO1 (small ubiquitin like modifier 1)
- SART1 (spliceosome associated factor 1, recruiter of U4/U6.U5 tri-snRNP)
- ARID5B (AT-rich interaction domain 5B)
- H2BC21 (H2B clustered histone 21)
- WDR33 (WD repeat domain 33)
- ALPP (alkaline phosphatase, placental)
- CHD2 (chromodomain helicase DNA binding protein 2)
- CHD8 (chromodomain helicase DNA binding protein 8)
- SPTBN1 (spectrin beta, non-erythrocytic 1)
- ZNF174 (zinc finger protein 174)
- NEDD8 (NEDD8 ubiquitin like modifier)

Gene list: FAM120C
family with sequence similarity 120C. This gene encodes a potential transmembrane protein and lies in a region where mutations and deletions have been associated with intellectual disability and autism. Alternative splicing results in multiple transcript variants. [provided by RefSeq, Aug 2011] (NCBI Entrez Gene Database, 54954)
Link: http://www.ncbi.nlm.nih.gov/gene/54954
